Organism: Rattus norvegicus
Source: Rat Genome Database disease ontology annotations
Evidence codes: ISO sequence orthology; ISS sequence or structural similarity

Genes annotated directly (2):
- Prx (periaxin): ISO from ClinVar PMID:11133365
- Gba1 (glucosylceramidase beta 1): ISO from ClinVar PMID:10079102; ISS from MouseDO | susceptibility, ISO from OMIM

Disease: Gaucher's disease type II
A Gaucher's disease characterized by rapid neurologic deterioration with cranial nerve and extrapyramidal tract involvement that has material basis in homozygous or compound heterozygous mutation in the GBA1 gene on chromosome 1q22.
Identifier: DOID:0110958
Synonyms: acute cerebral Gaucher disease; acute neuronopathic Gaucher disease; Gaucher disease, acute neuronopathic type; Gaucher disease type 2; Gaucher disease, type II; GD2
Parent terms: is a Gaucher's disease
